occupational asthma
Drosophila melanogaster, Alliance of Genome Resources disease annotations

An environmental induced asthma that is characterized by a variable airflow limitation due to exposure to inhaled irritants in the workplace.

Identifier: DOID:0080820
Synonyms: occupational asthmas
Parent terms: is a environmentally induced asthma; is a Occupational Diseases
Evidence codes: IEA electronic annotation

Associated genes (1):
- alpha-Cat (alpha Catenin): implicated via orthology, IEA based on CTNNA3 (Hsa)
